Organism: Homo sapiens
Source: miEAA, MNDR precursor

microRNAs (12):
hsa-mir-486-1, hsa-mir-124-3, hsa-mir-509-1, hsa-mir-151a, hsa-mir-1184-1, hsa-mir-124-2, hsa-mir-371a, hsa-mir-663a, hsa-mir-451a, hsa-mir-1972-1, hsa-mir-664a, hsa-mir-203a

microRNA set: Anus Neoplasms
